Organism: Mus musculus
Source: PANTHER Pathway, Enrichment Map gene sets
Note: members projected from human orthologs

Genes (3):
Gfpt1 Gfpt2 Tgds

Pathway: O-antigen biosynthesis
Identifier: P02757
